Relations of Homo sapiens TMEM230 in curated interaction databases, through Pathway Commons

TMEM230 interacts with AQP2 (BioGRID) [PMID 28931009]; ARL4D (IntAct/HPRD) [PMID 16169070]; ATP11A (BioGRID) [PMID 33961781]; ATP11C (BioGRID) [PMID 33961781]; ATP8B4 (BioGRID) [PMID 33961781]; B3GAT1 (BioGRID) [PMID 34079125]; BCAP31 (BioGRID) [PMID 34079125]; CANX (IntAct/BioGRID) [PMID 29568061, 35271311]; CREB3 (IntAct/BioGRID) [PMID 21516116]; ELOVL5 (BioGRID) [PMID 34079125]; ERBB2 (IntAct/BioGRID) [PMID 31980649]; ERBB3 (IntAct/BioGRID) [PMID 31980649]; ERBB4 (IntAct/BioGRID) [PMID 31980649]; GJD3 (BioGRID) [PMID 34079125]; GPR107 (BioGRID) [PMID 35271311]; HNF4A (BIND) [PMID 14988562]; HRAS (IntAct/BioGRID) [PMID 30194290]; HSD3B7 (BioGRID) [PMID 34079125]; HTR4 (IntAct/BioGRID) [PMID 28298427]; KRAS (IntAct/BioGRID) [PMID 30194290]; LAMP2 (BioGRID) [PMID 34079125]; LAMP3 (BioGRID) [PMID 34079125]; LAMTOR1 (BioGRID) [PMID 34079125]; LMNA (BioGRID) [PMID 22412018, 24623722]; MBLAC2 (IntAct/BioGRID) [PMID 28514442, 33961781].
TMEM230 interacts with MTNR1A (IntAct/BioGRID) [PMID 26514267]; MTNR1B (IntAct/BioGRID) [PMID 26514267]; NRAS (IntAct/BioGRID) [PMID 30194290]; OTULINL (BioGRID) [PMID 31056421]; PROM1 (IntAct) [PMID 23084749]; RAB5C (BioGRID) [PMID 34079125]; RHBDD1 (BioGRID) [PMID 31177093]; RPL28 (IntAct/HPRD) [PMID 16169070]; RPN1 (BioGRID) [PMID 34079125]; RPN2 (BioGRID) [PMID 34079125]; SEC62 (BioGRID) [PMID 34079125]; SGTA (IntAct/BioGRID) [PMID 32296183]; SSR1 (BioGRID) [PMID 34079125]; TCTN2 (IntAct/BioGRID) [PMID 26638075]; TGOLN2 (IntAct/BioGRID) [PMID 29568061]; TMEM30B (IntAct/BioGRID) [PMID 28514442, 33961781]; TMEM9 (IntAct/HPRD) [PMID 16169070]; TMT1A (BioGRID) [PMID 34079125]; VKORC1 (BioGRID) [PMID 21103663]; WLS (IntAct) [PMID 28734904, 31286866]; ZFPL1 (BioGRID) [PMID 34079125].